LIAS (Homo sapiens): relations recorded in curated interaction databases

LIAS interacts with ALDH1A3 (BioGRID) [PMID 33961781]; ANPEP (BioGRID) [PMID 34709727]; CASP14 (BioGRID) [PMID 33961781]; CFTR (IntAct) [PMID 35156780]; CTSV (BioGRID) [PMID 33961781]; GCSH (BioGRID) [PMID 33961781]; HSP90AB4P (BioGRID) [PMID 33961781]; IVL (BioGRID) [PMID 33961781]; NDUFAF5 (BioGRID) [PMID 33961781]; PDHA1 (BioGRID) [PMID 34079125]; POLG2 (BioGRID) [PMID 33961781]; RNF123 (BioGRID) [PMID 29676528]; SDR9C7 (BioGRID) [PMID 33961781]; TREX2 (BioGRID) [PMID 33961781]; TYMP (BioGRID) [PMID 33961781].